Organism: Homo sapiens
Source: Probes & Drugs

Targets (7):
- ABCG2 (ATP binding cassette subfamily G member 2 (JR blood group)): cellular pActivity 4.28
- CAT (catalase): inhibitor
- SLC7A3 (solute carrier family 7 member 3): inhibitor
- FUSA: inhibitor; drug target
- ABCB11 (ATP binding cassette subfamily B member 11): biochemical pActivity 5.0; cellular pActivity 4.97
- ABCC2 (ATP binding cassette subfamily C member 2): biochemical pActivity 5.19; cellular pActivity 4.89
- ALB (albumin): biochemical pActivity 4.92

Compound: FUSIDIC ACID
